Organism: Homo sapiens
Source: ChEA3 tissue library, circulatory
Content: genes co-expressed with the factor in samples of this tissue

Co-expressed genes (300):
ZBTB44, ARID1B, HIPK3, CD302, PIAS1, NFAT5, N4BP2L2, EIF4E3, POU2F1, KMT2C, RCOR3, UBN2, SOX5, PHC3, SCAF11, MBD5, AFF1, SPATA6, LPP, ZNF445, PHIP, BAZ2B, KCNJ13, TUT4, SMG1,
FOXO3, TRAPPC3L, ARID2, MKLN1, USF3, NIPBL, POU5F2, SSBP2, ARL17A, ZBTB25, RBL2, SPATA6L, TC2N, KDM7A, SMARCA2, RNPC3, RPAP2, SPARCL1, SZT2, SYNE2, DDHD1, AAK1, A2M, MAK, LDLRAD4,
INO80D, BPTF, KLRD1, GLB1L3, KCNT2, ACSM2A, NPEPPS, TEX35, LHFPL5, ARHGAP26, NXNL2, PCDHA4, NKTR, GLUL, SOS1, CFLAR, NTRK3, QKI, AP000769.1, B4GALNT2, ARHGEF6, ZBTB37, MBNL3, ZNF233, REV3L,
ZFP14, ADAM32, CYP46A1, TET2, ZBTB16, LNPEP, NHLRC2, ASB4, ZNF506, NOPCHAP1, MBTD1, PUM2, BLOC1S6, EPPIN, AQP7, CTD-2554C21.2, KANSL1L, KLF8, PCNX1, SERPINA10, GALR1, KANSL1, NSD3, SHPRH, MUC20,
LRRTM2, MED13L, ZNF154, OPHN1, ASH1L, TXNIP, ATXN7, CYB5R5, LRCH3, LOC100421166, VAMP4, EYS, ABO, EFCAB13, ZNF471, HELZ, CBLB, DIP2C-AS1, AP002962.1, PTEN, KIAA0825, CYB5R4, MTRFR, ZNF529, WNK1,
LRRC37BP1, HELB, ZNF91, GATAD1, ZNF280D, NFIA, ZDHHC15, DDX17, ZNF37A, NPAP1, FCHO2, TSHZ2, MLLT10, TMC2, NR2C2, CLN5, FAM241A, STK33, TIGD1, KMT2A, ZNF292, AGO3, DBT, RBM33, FGF13,
ZNF708, GOLGA2P5, NUDT16L2P, KAT2B, ANKLE1, ATP10B, ZMYM2, BMS1P1, TMT1A, RP11-33B1.1, OLA1P3, ZNF347, RP11-157K17.5, PPM1L, ZC3H6, ZNF431, PGBD2, RP11-453N18.1, RP11-646I6.3, CCDC30, HTN1, TGFBR3, IGFL4, CCDC125, AKR1B15,
ABCA6, SCAI, PCCA, TRIM33, ZNF638, CC2D2B, CD180, MIPOL1, CCDC122, STARD9, RP11-153M7.3, ZNF37BP, BRWD1, ATOSA, CCDC169, ATP8A1, NFX1, AC024560.3, SPTLC3, ASPA, GPR155, KCNV1, SNX13, TPH2, PROX1,
TTC34, CLMN, AC092881.1, SHOC1, EFCAB5, PDE6A, POLR1HASP, DGKH, KPNA5, RP11-484L7.2, DELEC1, APOL4, CTD-2311M21.2, POGZ, CD36, ZSCAN30, PDE7A, MSI2, UBXN7, UTY, SEMA6A, SORCS1, KAT6A, ATP1A2, SCART1,
C9orf72, N4BP2L1, CYP4F11, ZNF791, TAOK1, STK3, FAM135A, REL, ZC3H11D, ATRX, RP11-147L13.7, GPR18, RP11-749H20.3, AC073333.1, USP49, TCEANC2, ADGB, NUFIP2, RLIMP1, DENND6A, RFX3, TET1, C4BPB, RDH16, ZEB2,
CDKL5, TMEM45A, B3GAT1, CYSLTR1, KAT6B, ZNF680, FAM117B, FNTA, UNC80, SESTD1, SMCHD1, ERVW-1, GRK3, HMBOX1, CCDC171, MPV17L, GADL1, UTS2B, CFL1P1, ZNF480, CFAP69, ATP9B, MED28, CAPS2, RPS20P22,
ZNF264, MYORG, MYO15B, ZNF141, LIFR, ATAD2B, ELF2, CD163, ATF7IP, NDRG2, LYST, RP11-226E21.4, RP11-1023L17.1, EDNRB, KIAA1328, GCSAML, BCL2, AEBP2, SLC25A36, ABCC9, BRWD3, NEDD4, PRDM5, EBF1, ADGRL3

Transcription factor: FOXN3 (forkhead box N3)
